Organism: Mus musculus
Source: Gene Ontology annotations
Aspect: biological process
Evidence codes: IDA direct assay; IMP mutant phenotype

Genes annotated directly (2):
- Shroom3 (shroom family member 3): acts upstream of or within, IDA PMID:16249236
- Ros1 (Ros1 proto-oncogene, receptor tyrosine kinase): involved in, IMP PMID:8675006

Further genes annotated to more specific terms (24):
- Mir7-2 (microRNA 7-2)
- C1galt1 (core 1 synthase, glycoprotein-N-acetylgalactosamine 3-beta-galactosyltransferase, 1)
- Tmigd1 (transmembrane and immunoglobulin domain containing 1)
- Tgfb1 (transforming growth factor, beta 1)
- Rarg (retinoic acid receptor, gamma)
- Klf5 (Kruppel-like transcription factor 5)
- Tigar (Trp53 induced glycolysis regulatory phosphatase)
- Gsdmc2 (gasdermin C2)
- Rara (retinoic acid receptor, alpha)
- Hif1a (hypoxia inducible factor 1, alpha subunit)
- Spdef (SAM pointed domain containing ets transcription factor)
- Yipf6 (Yip1 domain family, member 6)
- Prdm1 (PR domain containing 1, with ZNF domain)
- Nkx3-2 (NK3 homeobox 2)
- Rarb (retinoic acid receptor, beta)
- Hoxa5 (homeobox A5)
- Yap1 (yes-associated protein 1)
- Dicer1 (dicer 1, ribonuclease type III)
- Il6st (interleukin 6 signal transducer)
- Cdh1 (cadherin 1)
- Src (src proto-oncogene, non-receptor tyrosine kinase)
- Gpat4 (glycerol-3-phosphate acyltransferase 4)
- Mir7-1 (microRNA 7-1)
- Mir203 (microRNA 203)

GO term: columnar/cuboidal epithelial cell development
The process whose specific outcome is the progression of a columnar/cuboidal epithelial cell over time, from its formation to the mature structure. A columnar/cuboidal epithelial cell is a cell usually found in a two dimensional sheet with a free surface. Columnar/cuboidal epithelial cells take on the shape of a column or cube.
Identifier: GO:0002066
Parent terms: is a epithelial cell development; part of columnar/cuboidal epithelial cell differentiation
Child terms with annotated genes: glandular epithelial cell development (4); columnar/cuboidal epithelial cell maturation (5); intestinal epithelial cell development (19)
